# ovarian germ cell cancer

Organism: Xenopus laevis
Source: Alliance of Genome Resources disease annotations
Evidence codes: IEA electronic annotation

An ovarian cancer that originates in the germ (egg) cells of the ovary.

Associated genes (2):
- sall4.L (spalt-like transcription factor 4 L homeolog): marker via orthology, IEA based on SALL4 (Hsa)
- sall4.S (spalt-like transcription factor 4 S homeolog): marker via orthology, IEA based on SALL4 (Hsa)

Identifier: DOID:2156
Synonyms: germ cell neoplasm of ovary; germ cell tumor of ovary
Parent terms: is a ovarian cancer; is a germ cell cancer
